# cyclic nucleotide catabolic process

Organism: Rattus norvegicus
Source: Gene Ontology annotations
Aspect: biological process
Evidence codes: IEA electronic annotation; ISO sequence orthology

The chemical reactions and pathways resulting in the breakdown of a cyclic nucleotide, a nucleotide in which the phosphate group is in diester linkage to two positions on the sugar residue.

Genes annotated directly (2):
- Cnp (2',3'-cyclic nucleotide 3' phosphodiesterase): involved in, IEA; ISO
- Pde2a (phosphodiesterase 2A): involved in, IEA

Further genes annotated to more specific terms (11):
Gnat1 Pde10a Pde1a Pde4a Pde4b Pde4c Pde4d Pde5a Pde7a Pde8b Pde9a

Identifier: GO:0009214
Synonyms: cyclic nucleotide breakdown; cyclic nucleotide catabolism; cyclic nucleotide degradation
Parent terms: is a nucleotide catabolic process; is a cyclic nucleotide metabolic process
Child terms with annotated genes: cAMP catabolic process (8); cGMP catabolic process (6)
